Influenza A virus (A/gray teal/Australia/2/1979(H4N4)): curated Gene Ontology annotations
Source: UniProt-GOA
Evidence codes: ISS sequence or structural similarity

host cell cytoplasm (cellular component, GO:0030430)
- PA (Protein PA-X): located in, ISS

host cell nucleus (cellular component, GO:0042025)
- PA: located in, ISS
